Organism: Homo sapiens
Source: Harmonizome dataset HMDB Metabolites of Enzymes
Set type: metabolite
Association: protein-metabolite associations by manual literature curation
Measurement: association by literature curation

Genes (34):
- DGAT1 (diacylglycerol O-acyltransferase 1)
- P4HB (prolyl 4-hydroxylase subunit beta)
- DGAT2 (diacylglycerol O-acyltransferase 2)
- APOB (apolipoprotein B)
- PLB1 (phospholipase B1)
- MTTP (microsomal triglyceride transfer protein)
- LIPC (lipase C, hepatic type)
- LIPE (lipase E, hormone sensitive type)
- PNLIP (pancreatic lipase)
- SLC27A1 (solute carrier family 27 member 1)
- PNPLA4 (patatin like domain 4, phospholipase and triacylglycerol lipase)
- APOE (apolipoprotein E)
- LIPA (lipase A, lysosomal acid type)
- MOGAT2 (monoacylglycerol O-acyltransferase 2)
- CPT1A (carnitine palmitoyltransferase 1A)
- PNPLA3 (patatin like domain 3, 1-acylglycerol-3-phosphate O-acyltransferase)
- CPT1B (carnitine palmitoyltransferase 1B)
- APOA5 (apolipoprotein A5)
- CETP (cholesteryl ester transfer protein)
- LPL (lipoprotein lipase)
- APOA1 (apolipoprotein A1)
- MOGAT1 (monoacylglycerol O-acyltransferase 1)
- APOC3 (apolipoprotein C3)
- APOA4 (apolipoprotein A4)
- LIPG (lipase G, endothelial type)
- CEL (carboxyl ester lipase)
- CD36 (CD36 molecule (CD36 blood group))
- LIPF (lipase F, gastric type)
- PNLIPRP2 (pancreatic lipase related protein 2 (gene/pseudogene))
- PNLIPRP1 (pancreatic lipase related protein 1)
- CPT2 (carnitine palmitoyltransferase 2)
- CES1 (carboxylesterase 1)
- MGLL (monoglyceride lipase)
- MOGAT3 (monoacylglycerol O-acyltransferase 3)

Set: TG(22:1(13Z)/20:3n6/20:5(5Z,8Z,11Z,14Z,17Z))
Link: http://www.hmdb.ca/metabolites/HMDB51727
